Organism: Homo sapiens
Source: Probes & Drugs

Targets (4):
- ALDH1A1 (aldehyde dehydrogenase 1 family member A1): biochemical pActivity 5.4
- GPR55 (G protein-coupled receptor 55): biochemical pActivity 6.4
- HPGD (15-hydroxyprostaglandin dehydrogenase): biochemical pActivity 4.45
- LMNA (lamin A/C): biochemical pActivity 4.75

Compound: ML186
